PD228682
Homo sapiens, Probes & Drugs

Targets (6):
- FTL (ferritin light chain): biochemical pActivity 4.4
- GAA (alpha glucosidase): biochemical pActivity 4.25
- HSD17B10 (hydroxysteroid 17-beta dehydrogenase 10): biochemical pActivity 5.0
- MAPK1 (mitogen-activated protein kinase 1): biochemical pActivity 4.7
- MAPT (microtubule associated protein tau): biochemical pActivity 4.53
- TP53 (tumor protein p53): biochemical pActivity 4.5
